Disease: metachromatic leukodystrophy
Species: Homo sapiens
Database: GenCC gene-disease validity submissions
Identifier: MONDO:0018868

Genes (1):
- ARSA (arylsulfatase A): definitive (autosomal recessive, ClinGen) PMID:1684088 PMID:5646041; definitive (autosomal recessive, Myriad Women's Health); definitive (autosomal recessive, Natera)
